mitochondrial DNA depletion syndrome 5
Xenopus laevis, Alliance of Genome Resources disease annotations

A mitochondrial DNA depletion syndrome that is characterized by infantile onset of hypotonia, progressive neurologic deterioration, a hyperkinetic-dystonic movement disorder, external ophthalmoplegia, deafness, and variable renal tubular dysfunction, and has material basis in autosomal recessive inheritance of homozygous or compound heterozygous mutation in the beta subunit of the succinate-CoA ligase gene on chromosome 13q14.

Identifier: DOID:0080124
Synonyms: mitochondrial DNA depletion syndrome 5 (encephalomyopathic with or without methylmalonic aciduria); MITOCHONDRIAL DNA DEPLETION SYNDROME, ENCEPHALOMYOPATHIC FORM WITH METHYLMALONIC ACIDURIA; mitochondrial DNA depletion syndrome, encephalomyopathic form, with methylmalonic aciduria, autosomal recessive; mitochondrial DNA depletion syndrome, encephalomyopathic form, with or without methylmalonic aciduria, autosomal recessive, SUCLA2-related; MTDPS5; SUCLA2-RELATED CONDITION
Parent terms: is a autosomal recessive disease; is a mitochondrial DNA depletion syndrome; is a mitochondrial encephalomyopathy; is a amino acid metabolic disorder
Evidence codes: IEA electronic annotation

Associated genes (2):
- sucla2.L (succinate-CoA ligase, ADP-forming, beta subunit L homeolog): implicated via orthology, IEA based on SUCLA2 (Hsa)
- sucla2.S (succinate-CoA ligase, ADP-forming, beta subunit S homeolog): implicated via orthology, IEA based on SUCLA2 (Hsa)
